GCM1 (GCM transcription factor 1)
Homo sapiens, ChEA3 tissue library, urinary

Content: genes co-expressed with the factor in samples of this tissue

Co-expressed genes (300):
IAPP, MAGEB10, TRAF3IP2, C2orf80, MAST1, RP11-791G16.2, SPACA7, ZNF101, IDO2, KLK10, ZNF136, FANCD2OS, AC006509.7, MYL10, NPAP1P3, AC009967.3, TRAPPC5, ZNF7, AC110926.4, MARCHF9, RP11-606M12.1, PCDH11X, FUT2BP, ZNF599, IZUMO1,
HEATR9, NBR2, AL360294.1, DAPK2, AC068044.1, XXBAC-BCX105G6.12, TMC1, HMGB1P39, RPS20P22, NDUFB4P8, RP11-34P1.1, STMND1, TNFRSF9, MILR1, RP11-347J14.4, POMT2, PLCXD1, PCBD2, NOTO, AC005176.2, GCNA, RP4-675G8.3, ARPIN, ITGA2B, BPIFB5P,
YIPF4, RP11-229P13.2, C3orf70, PLA2G2C, RPL7AP65, NIPA2P4, RPS18P13, AC108925.1, FBXO43, RP11-333E13.4, TSLIG1, TSPAN10, ZNF789, VTI1A, AC010287.1, RPL30P11, ACAN, DUSP28, ARHGAP42P4, TERB2, TAS2R3, RP11-820K3.3, AC007325.1, PNLIPP1, OR1AB1P,
RP5-859M6.1, AC013474.4, RP11-648O15.1, RP11-266I3.1, LY6G5C, EIF3EP2, ORAI2, IMMP1L, GABPB2, RP11-44D5.1, HMGB3P21, EPN1, APOBEC3A, VENTXP4, DZANK1, RBM23, SPRYD4, CHST12, GMEB1, NEK9, FTLP10, DHRS7B, CYP4F30P, RPL21P135, PPP1R27,
AC073551.1, PMCHL1, ZBTB8A, SPATA31C1, UBE2V2, ZBTB25, MRLN, PDILT, ZNF766, CICP23, RP11-365D23.2, CA5A, BTBD10P2, OPA3, APOF, LY6G5B, RP11-449H3.1, C17orf75, ZNF713, FAM177A1, PRR27, ING5, METTL2B, UBE2L5, SMAD2,
CYB561A3, AP1M1, AP006285.1, AP006285.2, RP11-10G12.2, AC111200.2, RP1-296G17.3, TVP23C, COX6B2, FBXL20, MTCO1P15, AC092933.4, DRC8, PRXL2C, RP11-1016B18.1, GATD1, TRIM72, CHST5, TBXA2R, KRT8P29, FAM131A, C9orf85, KCNK6, TCEANC, COG8,
ISLR2, CFAP300, FCAR, ARHGAP42P5, AMD1P4, PSPN, RSPH10B2, SLC35E3, IL40, SLC36A3, YWHAQP5, RP11-444E17.6, ANKLE2, HSPE1P10, HSCB, ARL5C, CASP7, NOL9, ZNF382, DPPA2P2, SAMD4B, CEP19, RP1-303A1.1, ABCB9, AC105339.1,
SLC10A5P1, NANOG, PBOV1, TM2D1, HIF1AN, RPS27L, TYW5, DNM1P38, ZDHHC24, EPHA10, ZNF445, DNAJC5B, CCDC38, LAT2, TRPC5, PRKN, TRIM59, DDX17, BTBD18, GP1BA, WDR73, CABP4, RP11-111F16.2, RP13-198D9.4, SNRPD1,
RP11-597G23.1, PSMD10P2, ART3, GPN2, MTPAP, AGO3, ZNF763, BRCA1, RP5-961K14.2, AC010412.1, AC022405.1, RP11-1348G14.1, ZFR2, SETDB2, RPP14, BTN2A3P, EXD1, RPL15P4, RP11-430G17.1, LGSN, RP11-231P20.2, AL354828.2, HEMK1, CTD-2245F17.3, BCAS4,
MSS51, NPAP1P2, GP5, MTND2P12, MTND4P30, UBE2Q2P2, RPS6P20, RSPH3, NT5DC3, STKLD1, RILPL1, MORN3, ANKRD54, TMPRSS7, PCDHA10, MTCO3P21, RP11-286N22.8, SMIM7, ZNF419, RP11-395P16.1, PEX26, RP1-258N20.3, TTLL10, OR11M1P, TBX6,
GREB1, EPB41L4A, TRIM73, TLCD2, HERC2, PRAM1, ST3GAL2, ARMH2, IZUMO2, MDM4, TRAPPC2, GFI1B, PEX16, HSH2D, ZNF557, DAND5, RP11-294O2.1, FAM153CP, AP5S1, ZNF383, COX18, GNG4, GATAD1, TSLIG3C, PSTK,
SPATA21, EXOSC6, PHC3, FLCN, SSU72, KLHDC4, ESCO1, IRGQ, LRRC36, AACS, RPL7AP2, NRDE2, ZNF271P, VHLL, VTI1BP4, CYRIB, MTND1P10, CCL16, PANO1, AC016712.1, C15orf40, ITGB1BP2, TMEM192, DNAJC7, TMEM67
